Organism: Caenorhabditis elegans
Source: WormEnrichr library Phenotypes WormBase 2018
Set type: genes associated with a phenotype

Genes (10):
ceh-32, dpy-22, egl-27, hmg-1.2, pvl-4, sax-3, trr-1, vab-1, vab-2, vab-3

Gene list: head notched WBPhenotype:0000379
